Relations of Homo sapiens DYNLT2 in curated interaction databases, through Pathway Commons

DYNLT2 interacts with DCDC2 (IntAct) [PMID 32296183]; DDX39A (BioGRID) [PMID 32393512].